AP1G1 (Homo sapiens): relations recorded in MSigDB transcription factor motif sets

AP1G1 has its expression controlled by ATP12A; CEBPB; CREB1; EGR1; EGR4; MAFG; NFE2L1; PAX4; POU2F1; SP1; VSX1; YY1.